# Hrd1p ubiquitin ligase complex

Organism: Drosophila melanogaster
Source: Gene Ontology annotations
Aspect: cellular component
Evidence codes: ISS sequence or structural similarity

A multiprotein complex that recognizes and ubiquitinates proteins with misfolded luminal and membrane domains during ER-associated protein degradation (ERAD). In S. cerevisiae, this complex contains the ubiquitin ligase Hrd1p. In mammals, this complex contains the ubiquitin ligase HRD1 (Synoviolin) or AMFR (gp78).

Genes annotated directly (1):
- CG8237 (uncharacterized protein): part of, ISS

Identifier: GO:0000836
Parent terms: is a ER ubiquitin ligase complex
